# PD224330

Organism: Homo sapiens
Source: Probes & Drugs

Targets (9):
- CCNA2 (cyclin A2): biochemical pActivity 5.4
- CCNH (cyclin H): biochemical pActivity 6.5
- CCNK (cyclin K): biochemical pActivity 6.9
- CCNT1 (cyclin T1): biochemical pActivity 6.36
- CDK12 (cyclin dependent kinase 12): biochemical pActivity 7.06
- CDK13 (cyclin dependent kinase 13): biochemical pActivity 6.9
- CDK2 (cyclin dependent kinase 2): biochemical pActivity 5.4
- CDK7 (cyclin dependent kinase 7): biochemical pActivity 6.5
- CDK9 (cyclin dependent kinase 9): biochemical pActivity 6.36
